Transcription factor: ZNF574 (zinc finger protein 574)
Species: Homo sapiens
Database: ChEA3 tissue library, retina
Content: genes co-expressed with the factor in samples of this tissue

Co-expressed genes (300):
SGTA, MLST8, TECR, IDH3G, RANBP3, TFPT, ESS2, SCAND1, ZBTB45, SLC25A11, BTBD2, EVI5L, RANGRF, DEDD2, ZNF358, ALKBH7, POLR2I, RPS15, MED16, RAB11B, CNP, YJU2, ATP6V0C, GET3, CHMP6,
ABHD8, VPS25, UBE2M, UBL7, NECAB3, CDIPT, NDUFS8, RHBDD2, FKBP8, AP1B1, NDUFB10, TBC1D17, UQCR11, GOT2, MRPL34, NAPA, COPS7A, NUDT16L1, TMEM11, CC2D1A, GPR108, ATP5F1D, C1orf122, MICOS13, GRINA,
NDUFAF3, RABAC1, CHMP2A, NAA38, NDUFB7, MAPK3, PPP2R1A, NR1H2, ATP6V1F, PCIF1, DDRGK1, TCEA2, USF2, PAQR4, RALY, THAP7, COX4I1, WDR83, TMEM222, XAB2, ZNF653, SPHK2, AK1, NDUFA11, STUB1,
MPV17L2, AIP, C19orf53, MLLT1, DYRK1B, AP2A2, SLC25A6, TBC1D22A, LENG1, MRPL54, ASMTL, PRDX2, LHPP, NAT14, AURKAIP1, FIZ1, SPAG7, BAD, VEGFB, DNAL4, IP6K1, HSPBP1, KLHL26, ZNF784, EDF1,
SOX15, TIMM17B, ECSIT, CLPTM1, NRSN2, ZNF768, TXN2, WBP2, NDUFA13, FLYWCH1, UQCR10, PEPD, AP2A1, SUMO3, VPS4A, ATP6V0B, GPR137, B3GAT3, NDUFA3, ATG13, PMM1, TMEM94, ALDOA, STX5, PEX39,
EPS15L1, HMOX2, PEMT, ARFIP2, NDUFS7, ZER1, SLC35A4, KLF16, ZNF524, ARL2, PIN1, TOLLIP, DPP3, SPATA2, MRTFA, CCDC9, GARIN5A, PSMC4, RNF40, BACC1, R3HDM4, NDUFB9, BORCS6, MARK4, LYPLA2,
COA3, INAFM1, TMEM143, ATG4D, CHCHD10, GTF2F1, SLC6A8, DCXR, SCYL1, TRAPPC6A, GEMIN7, BCKDHA, ACO2, PPP6R2, ROMO1, CASKIN2, NDUFA7, ATP6AP1, MAP1S, COX5B, MIEN1, SLC35H1, DEAF1, MCRIP1, MARCHF2,
DBP, WDTC1, SLC16A11, OCEL1, DEXI, RNASEK, RBM42, PARD6A, ATP6V0D1, NPRL3, TRMT112, ZNF319, COX6B1, MIF, TLE5, GSK3A, ACOT8, DMAC2, PPP1R7, C19orf25, GTPBP1, TIMM13, TMEM219, SLC25A23, SNU13,
MRPL28, PFKL, DGCR6L, GPS1, GAMT, PNKD, SDHAF1, RFX1, KEAP1, DYNLRB1, PEF1, ELOB, ABHD14A, PKIG, VPS37C, ZNF787, CDK2AP2, MAP2K2, CHERP, CCDC124, PEX16, PI4KB, FBRS, ARID5A, RTL8C,
SART1, PCYT2, EGLN2, MPND, HEXIM2, CFAP184, VPREB3, SHARPIN, VPS51, SEZ6L2, MRPL40, AMPD2, PIERCE1, C19orf47, PPDPF, RNF187, UQCRQ, RPS19BP1, COPE, MPP2, MRPS7, SLC39A3, UBN1, TNK1, FARSA,
GPS2, ZNF428, C16orf86, OTUB1, CCDC106, MRPL43, LAMTOR1, TRAPPC9, LRRC73, TRIR, PDK2, TECPR2, RABGGTA, SNX21, NUBP1, UBXN6, ATP5ME, SEC14L2, RHBDD3, PRAF2, PACS1, SMIM29, SCAMP4, PMVK, VPS28,
MRPL41, WFS1, PDXP, USP11, PPP5C, BSG, RPL36, RAB1B, RNH1, EMC9, FLOT2, LDHD, SLC38A3, TBCB, CDC34, SLC25A42, TMEM141, TMEM63B, GORASP2, EIF3K, IFI27L2, FAU, ZNF777, MRPL38, NDUFA6
